phospholipid-translocating ATPase complex
Drosophila melanogaster, Gene Ontology annotations

A protein complex that functions as a phospholipid-translocating P-Type ATPase.

Identifier: GO:1990531
Synonyms: aminophospholipid translocase complex; APLT complex; P4-ATPase complex; phospholipid flippase complex
Parent terms: is a transporter complex
Aspect: cellular component
Evidence codes: ISS sequence or structural similarity

Genes annotated directly (3):
- Cdc50 (Cell division cycle 50): part of, ISS
- CG4301 (uncharacterized protein): part of, ISS
- CG9981 (uncharacterized protein): part of, ISS
